Organism: Danio rerio
Source: Alliance of Genome Resources disease annotations
Evidence codes: IEA electronic annotation

Associated genes (1):
- anks6 (ankyrin repeat and sterile alpha motif domain containing 6): implicated via orthology, IEA based on ANKS6 (Hsa)

Disease: nephronophthisis 16
A nephronophthisis that has material basis in homozygous mutation in the ANKS6 gene on chromosome 9q22.
Identifier: DOID:0111124
Synonyms: ANKS6-RELATED CONDITION; NPHP16
Parent terms: is a nephronophthisis
